Organism: Sus scrofa
Source: Gene Ontology annotations
Aspect: biological process
Evidence codes: IEA electronic annotation

Genes annotated directly (2):
- WDR82 (WD repeat domain 82): involved in, IEA
- ZC3H4 (zinc finger CCCH-type containing 4): involved in, IEA

GO term: lncRNA catabolic process
The chemical reactions and pathways resulting in the breakdown of lncRNAs, non-coding RNAs over 200 nucleotides in length.
Identifier: GO:0110064
Synonyms: lncRNA breakdown; lncRNA catabolism; lncRNA degradation
Parent terms: is a RNA catabolic process
